Organism: Sus scrofa
Source: singleCellBase
Tissue: Lung

Markers, PMID 31840053 (1):
AQP5

Markers, PMID 31840053 (35):
- ABCA3 (ATP binding cassette subfamily A member 3)
- AGR2 (anterior gradient 2, protein disulphide isomerase family member)
- ALDH1A1 (aldehyde dehydrogenase 1 family member A1)
- AVIL (advillin)
- BPIFB1 (BPI fold containing family B member 1)
- CFAP144 (cilia and flagella associated protein 144)
- CFAP263 (cilia and flagella associated protein 263)
- DCLK1 (doublecortin like kinase 1)
- DNAH11 (dynein axonemal heavy chain 11)
- DNAH9 (dynein axonemal heavy chain 9)
- DYNLRB2 (dynein light chain roadblock-type 2)
- FOXJ1 (forkhead box J1)
- KRT15 (keratin 15)
- KRT5 (keratin 5)
- LOC100737113 (keratin, type I cytoskeletal 17)
- LOC100737180 (C-X-C motif chemokine 17)
- LTC4S (leukotriene C4 synthase)
- LYPD2
- NPW (neuropeptide W)
- PLCG2 (phospholipase C gamma 2)
- POU2F3 (POU class 2 homeobox 3)
- RGS13 (regulator of G protein signaling 13)
- S100A2 (S100 calcium binding protein A2)
- S100G (S100 calcium binding protein G)
- SCGB3A1 (secretoglobin family 3A member 1)
- SCGB3A2 (secretoglobin family 3A member 2)
- SFTPA1 (surfactant protein A1)
- SFTPB (surfactant protein B)
- SFTPD (surfactant protein D)
- SH2D6 (SH2 domain containing 6)
- SOX9 (SRY-box transcription factor 9)
- TFF3 (trefoil factor 3)
- TMEM212 (transmembrane protein 212)
- TP63 (tumor protein p63)
- TPPP3 (tubulin polymerization promoting protein family member 3)

Cell type: Epithelial cells, Lung
Subtypes: ATI cells
Papers: Single-cell connectomic analysis of adult mammalian lungs
